Organism: Drosophila melanogaster
Source: FlyEnrichr library GO Biological Process 2018
Set type: genes annotated to a Gene Ontology biological process

Genes (9):
eve kirre lbe Mp20 mspo Pax Rho1 Rok zip

Gene set: regulation of syncytium formation by plasma membrane fusion (GO:0060142)
